Organism: Homo sapiens
Source: Enrichr library Jensen DISEASES Curated 2025
Set type: genes associated with a disease
Resource: http://diseases.jensenlab.org/

Genes (100):
- BRCA2 (BRCA2 DNA repair associated)
- FOXL2 (forkhead box L2)
- WRN (WRN RecQ like helicase)
- MSH5 (mutS homolog 5)
- RAD51C (RAD51 paralog C)
- CD82 (CD82 molecule)
- MSH2 (mutS homolog 2)
- GDF9 (growth differentiation factor 9)
- PCNT (pericentrin)
- OPCML (opioid binding protein/cell adhesion molecule like)
- FMR1 (fragile X messenger ribonucleoprotein 1)
- ITGA6 (integrin subunit alpha 6)
- FSHB (follicle stimulating hormone subunit beta)
- TGFBR1 (transforming growth factor beta receptor 1)
- SYCE1 (synaptonemal complex central element protein 1)
- BMP15 (bone morphogenetic protein 15)
- NBN (nibrin)
- MXI1 (MAX interactor 1, dimerization protein)
- PMS2 (PMS1 homolog 2, mismatch repair system component)
- MED12 (mediator complex subunit 12)
- AARS2 (alanyl-tRNA synthetase 2, mitochondrial)
- STAG3 (STAG3 cohesin complex component)
- AR (androgen receptor)
- TOX3 (TOX high mobility group box family member 3)
- CHEK2 (checkpoint kinase 2)
- IGF2 (insulin like growth factor 2)
- PTEN (phosphatase and tensin homolog)
- RAD51D (RAD51 paralog D)
- HOXB13 (homeobox B13)
- CTNNB1 (catenin beta 1)
- ERBB4 (erb-b2 receptor tyrosine kinase 4)
- MEIOB (meiosis specific with OB-fold)
- FGFR2 (fibroblast growth factor receptor 2)
- GNMT (glycine N-methyltransferase)
- MCM8 (minichromosome maintenance 8 homologous recombination repair factor)
- STK11 (serine/threonine kinase 11)
- C14orf39 (chromosome 14 open reading frame 39)
- SEMG1 (semenogelin 1)
- LRP2 (LDL receptor related protein 2)
- CFTR (CF transmembrane conductance regulator)
- MSR1 (macrophage scavenger receptor 1)
- THADA (THADA armadillo repeat containing)
- HSF2BP (heat shock transcription factor 2 binding protein)
- AURKC (aurora kinase C)
- MAD1L1 (mitotic arrest deficient 1 like 1)
- ERCC6 (ERCC excision repair 6, chromatin remodeling factor)
- MRE11 (MRE11 double strand break repair nuclease)
- BARD1 (BRCA1 associated RING domain 1)
- AKT1 (AKT serine/threonine kinase 1)
- ZFHX3 (zinc finger homeobox 3)
- FTO (FTO alpha-ketoglutarate dependent dioxygenase)
- WT1 (WT1 transcription factor)
- CYP19A1 (cytochrome P450 family 19 subfamily A member 1)
- INSR (insulin receptor)
- MSMB (microseminoprotein beta)
- EP300 (EP300 lysine acetyltransferase)
- STAT3 (signal transducer and activator of transcription 3)
- XRCC2 (X-ray repair cross complementing 2)
- FSHR (follicle stimulating hormone receptor)
- TP53 (tumor protein p53)
- DPY19L2 (dpy-19 like 2)
- FGFR4 (fibroblast growth factor receptor 4)
- CDH1 (cadherin 1)
- YAP1 (Yes1 associated transcriptional regulator)
- TP63 (tumor protein p63)
- NOBOX (NOBOX oogenesis homeobox)
- SUOX (sulfite oxidase)
- ELAC2 (elaC ribonuclease Z 2)
- RAD50 (RAD50 double strand break repair protein)
- PIK3CA (phosphatidylinositol-4,5-bisphosphate 3-kinase catalytic subunit alpha)
- KRR1 (KRR1 small subunit processome component)
- PALB2 (partner and localizer of BRCA2)
- RNASEL (ribonuclease L)
- HFM1 (helicase for meiosis 1)
- DIAPH2 (diaphanous related formin 2)
- EPHB2 (EPH receptor B2)
- NR5A1 (nuclear receptor subfamily 5 group A member 1)
- BRCA1 (BRCA1 DNA repair associated)
- POF1B (POF1B actin binding protein)
- MLH1 (mutL homolog 1)
- LHCGR (luteinizing hormone/choriogonadotropin receptor)
- BRIP1 (BRCA1 interacting DNA helicase 1)
- SRD5A2 (steroid 5 alpha-reductase 2)
- HMGA2 (high mobility group AT-hook 2)
- FIGLA (folliculogenesis specific bHLH transcription factor)
- BNC1 (basonuclin zinc finger protein 1)
- MSH6 (mutS homolog 6)
- EHBP1 (EH domain binding protein 1)
- FANCM (FA complementation group M)
- KLF6 (KLF transcription factor 6)
- GATA4 (GATA binding protein 4)
- MSH4 (mutS homolog 4)
- SYCP2L (synaptonemal complex protein 2 like)
- PRKN (parkin RBR E3 ubiquitin protein ligase)
- PLXNB1 (plexin B1)
- RAB5B (RAB5B, member RAS oncogene family)
- AOPEP (aminopeptidase O (putative))
- DENND1A (DENN domain containing 1A)
- EZH2 (enhancer of zeste 2 polycomb repressive complex 2 subunit)
- HNF1B (HNF1 homeobox B)

Gene set: REPRODUCTIVE SYSTEM DISEASE
